MSH5 (Homo sapiens): relations recorded in MSigDB transcription factor motif sets

MSH5 has its expression controlled by CEBPA; CEBPB; CRX; E2F1; E2F4; ELF1; GATA3; HNF1A; RB1; SP1; SPI1; TFDP1; TFDP2; ZEB1.